Gene set: PMC12074813-aging-17-206236-s004.xlsx-NMNAT3-ARID3A_ARID3A
Species: Homo sapiens
Database: Harmonizome dataset Rummagene Transcription Factor Associations 2026
Study: PMC12074813
Set type: transcription factor
Association: gene-transcription factor associations from automated text-mining of biomedical literature
Measurement: association by text-mining

Genes (73):
- ATF3 (activating transcription factor 3)
- BACH1 (BTB domain and CNC homolog 1)
- BHLHE40 (basic helix-loop-helix family member e40)
- CBX3 (chromobox 3)
- CCNT2 (cyclin T2)
- CHD1 (chromodomain helicase DNA binding protein 1)
- CHD2 (chromodomain helicase DNA binding protein 2)
- CHD4 (chromodomain helicase DNA binding protein 4)
- CHD7 (chromodomain helicase DNA binding protein 7)
- CTCF (CCCTC-binding factor)
- CTCFL (CCCTC-binding factor like)
- E2F6 (E2F transcription factor 6)
- EBF1 (EBF transcription factor 1)
- EGR1 (early growth response 1)
- ELF1 (E74 like ETS transcription factor 1)
- EP300 (EP300 lysine acetyltransferase)
- ETS1 (ETS proto-oncogene 1, transcription factor)
- EZH2 (enhancer of zeste 2 polycomb repressive complex 2 subunit)
- GATA1 (GATA binding protein 1)
- GATA2 (GATA binding protein 2)
- GTF2F1 (general transcription factor IIF subunit 1)
- GTF3C2 (general transcription factor IIIC subunit 2)
- H2AZ1 (H2A.Z variant histone 1)
- HCFC1 (host cell factor C1)
- HDAC1 (histone deacetylase 1)
- HDAC2 (histone deacetylase 2)
- HDAC6 (histone deacetylase 6)
- HMGN3 (high mobility group nucleosomal binding domain 3)
- IRF1 (interferon regulatory factor 1)
- JUN (Jun proto-oncogene, AP-1 transcription factor subunit)
- JUND (JunD proto-oncogene, AP-1 transcription factor subunit)
- KDM1A (lysine demethylase 1A)
- KDM4A (lysine demethylase 4A)
- KDM5B (lysine demethylase 5B)
- MAFF (MAF bZIP transcription factor F)
- MAFK (MAF bZIP transcription factor K)
- MAX (MYC associated transcriptional regulator X)
- MAZ (MYC associated zinc finger protein)
- MXI1 (MAX interactor 1, dimerization protein)
- MYC (MYC proto-oncogene, bHLH transcription factor)
- MYOG (myogenin)
- NELFE (negative elongation factor complex member E)
- NR2F2 (nuclear receptor subfamily 2 group F member 2)
- PHF8 (PHD finger protein 8)
- PML (PML nuclear body scaffold)
- POLR2A (RNA polymerase II subunit A)
- RAD21 (RAD21 cohesin complex component)
- RBBP5 (RB binding protein 5, histone lysine methyltransferase complex subunit)
- RCOR1 (REST corepressor 1)
- REST (RE1 silencing transcription factor)
- RFX5 (regulatory factor X5)
- RNF2 (ring finger protein 2)
- SAP30 (Sin3A associated protein 30)
- SIN3A (SIN3 transcription regulator family member A)
- SIRT6 (sirtuin 6)
- SMARCB1 (SWI/SNF related BAF chromatin remodeling complex subunit B1)
- SMC3 (structural maintenance of chromosomes 3)
- SPI1 (Spi-1 proto-oncogene)
- TAF1 (TATA-box binding protein associated factor 1)
- TBL1XR1 (TBL1X/Y related 1)
- TBP (TATA-box binding protein)
- TCF12 (transcription factor 12)
- TCF3 (transcription factor 3)
- TEAD4 (TEA domain transcription factor 4)
- UBTF (upstream binding transcription factor)
- USF1 (upstream transcription factor 1)
- USF2 (upstream transcription factor 2, c-fos interacting)
- YY1 (YY1 transcription factor)
- ZBTB7A (zinc finger and BTB domain containing 7A)
- ZC3H11A (zinc finger CCCH-type containing 11A)
- ZMIZ1 (zinc finger MIZ-type containing 1)
- ZNF143 (zinc finger protein 143)
- ZNF384 (zinc finger protein 384)
